Sveinsson chorioretinal atrophy
Homo sapiens, Alliance of Genome Resources disease annotations

An eye disease characterized by presence in the fundus of progressive bilateral retinal and choroidal atrophy leading to central vision loss that has material basis in heterozygous mutation in TEAD1 on 11p15.3.

Identifier: DOID:0111228
Synonyms: AA; atrophia areata; helicoidal peripapillary chorioretinal degeneration; helicoid peripapillary chorioretinal degeneration; HPCD; peripapillary chorioretinal degeneration, Icelandic type
Parent terms: is a corneal dystrophy; is a retinal degeneration
Evidence codes: IAGP association of genotype and phenotype

Associated genes (1):
- TEAD1 (TEA domain transcription factor 1): implicated, IAGP
